microRNA: cfa-miR-182
Species: Canis lupus familiaris
Database: miRDB v6.0
Method: targets predicted by MirTarget, scored from 50 to 100; a score above 80 is most likely real

Predicted targets, score 80 to 90 (128):
- CORO1C (coronin 1C)
- SYT16 (synaptotagmin 16)
- REV1 (REV1 DNA directed polymerase)
- USP6NL (USP6 N-terminal like)
- CAMTA1 (calmodulin binding transcription activator 1)
- PURA (purine rich element binding protein A)
- KLHL5 (kelch like family member 5)
- PHYHIPL (phytanoyl-CoA 2-hydroxylase interacting protein like)
- TRAM1 (translocation associated membrane protein 1)
- ZC3H15 (zinc finger CCCH-type containing 15)
- FBXW7 (F-box and WD repeat domain containing 7)
- TMEM245 (transmembrane protein 245)
- INTS6 (integrator complex subunit 6)
- COX19 (cytochrome c oxidase assembly factor COX19)
- DMXL1 (Dmx like 1)
- ICA1 (islet cell autoantigen 1)
- TAF4B (TATA-box binding protein associated factor 4b)
- TMEM150C (transmembrane protein 150C)
- GNE (glucosamine (UDP-N-acetyl)-2-epimerase/N-acetylmannosamine kinase)
- TAF15 (TATA-box binding protein associated factor 15)
- DENR (density regulated re-initiation and release factor)
- RAB3GAP2 (RAB3 GTPase activating non-catalytic protein subunit 2)
- MAP1B (microtubule associated protein 1B)
- CDC42BPA (CDC42 binding protein kinase alpha)
- MED1 (mediator complex subunit 1)
- ACTR2 (actin related protein 2)
- SMAD1 (SMAD family member 1)
- SLF2 (SMC5-SMC6 complex localization factor 2)
- GRM5 (glutamate metabotropic receptor 5)
- STX5 (syntaxin 5)
- ZNRF1 (zinc and ring finger 1)
- SPATA13 (spermatogenesis associated 13)
- LOC100684851 (keratin-associated protein 4-12-like)
- MRTFB (myocardin related transcription factor B)
- ZNF570 (zinc finger protein 570)
- DOCK5 (dedicator of cytokinesis 5)
- ITSN2 (intersectin 2)
- EGLN1 (egl-9 family hypoxia inducible factor 1)
- NID1 (nidogen 1)
- MAB21L2 (mab-21 like 2)
- FAM91A1 (family with sequence similarity 91 member A1)
- PAX5 (paired box 5)
- RNF144B (ring finger protein 144B)
- MIGA1 (mitoguardin 1)
- CFL1 (cofilin 1)
- CAP2 (cyclase associated actin cytoskeleton regulatory protein 2)
- ABHD17B (abhydrolase domain containing 17B, depalmitoylase)
- STK10 (serine/threonine kinase 10)
- CBLIF (cobalamin binding intrinsic factor)
- PC (pyruvate carboxylase)
- PCMTD1 (protein-L-isoaspartate (D-aspartate) O-methyltransferase domain containing 1)
- MIDEAS (mitotic deacetylase associated SANT domain protein)
- GNA13 (G protein subunit alpha 13)
- MOB3A (MOB kinase activator 3A)
- BCL10 (BCL10 immune signaling adaptor)
- RABL3 (RAB, member of RAS oncogene family like 3)
- MTM1 (myotubularin 1)
- MTCH2 (mitochondrial carrier 2)
- ARFGEF3 (ARFGEF family member 3)
- SESN2 (sestrin 2)
- VLDLR (very low density lipoprotein receptor)
- TMEM50B (transmembrane protein 50B)
- VMA21 (vacuolar ATPase assembly factor VMA21)
- GMFB (glia maturation factor beta)
- RUFY3 (RUN and FYVE domain containing 3)
- NEXMIF (neurite extension and migration factor)
- FZD3 (frizzled class receptor 3)
- RBM5 (RNA binding motif protein 5)
- GIT2 (GIT ArfGAP 2)
- SV2C (synaptic vesicle glycoprotein 2C)
- ACVR1 (activin A receptor type 1)
- B3GALT1 (beta-1,3-galactosyltransferase 1)
- BRMS1L (BRMS1 like transcriptional repressor)
- ARMC1 (armadillo repeat containing 1)
- ADK (adenosine kinase)
- VIP (vasoactive intestinal peptide)
- SLC44A2 (solute carrier family 44 member 2)
- TACC1 (transforming acidic coiled-coil containing protein 1)
- GPR151 (G protein-coupled receptor 151)
- METTL4 (methyltransferase 4, N6-adenosine)
- AAK1 (AP2 associated kinase 1)
- ITPR1 (inositol 1,4,5-trisphosphate receptor type 1)
- UBE2Q2 (ubiquitin conjugating enzyme E2 Q2)
- FBXW11 (F-box and WD repeat domain containing 11)
- FBXO42 (F-box protein 42)
- FLOT1 (flotillin 1)
- ZNF706 (zinc finger protein 706)
- SHROOM4 (shroom family member 4)
- EIF5 (eukaryotic translation initiation factor 5)
- SETX (senataxin)
- SLC1A1 (solute carrier family 1 member 1)
- SELENOI (selenoprotein I)
- PDZD8 (PDZ domain containing 8)
- ZFAND4 (zinc finger AN1-type containing 4)
- CHD9 (chromodomain helicase DNA binding protein 9)
- KCTD2 (potassium channel tetramerization domain containing 2)
- ST8SIA3 (ST8 alpha-N-acetyl-neuraminide alpha-2,8-sialyltransferase 3)
- KIF19 (kinesin family member 19)
- EOMES (eomesodermin)
- CHMP1A (charged multivesicular body protein 1A)
- MEF2C (myocyte enhancer factor 2C)
- DOCK9 (dedicator of cytokinesis 9)
- INSIG1 (insulin induced gene 1)
- POPDC1 (popeye domain cAMP effector 1)
- ELAVL4 (ELAV like RNA binding protein 4)
- FMR1 (Fragile X messenger ribonucleoprotein 1)
- PRKAA2 (protein kinase AMP-activated catalytic subunit alpha 2)
- ZNF227 (zinc finger protein 227)
- ZPBP (zona pellucida binding protein)
- CBFA2T3 (CBFA2/RUNX1 partner transcriptional co-repressor 3)
- PRKACB (protein kinase cAMP-activated catalytic subunit beta)
- PBX2 (PBX homeobox 2)
- SPECC1 (sperm antigen with calponin homology and coiled-coil domains 1)
- STK26 (serine/threonine kinase 26)
- RIMS3 (regulating synaptic membrane exocytosis 3)
- TNFAIP8 (TNF alpha induced protein 8)
- WIPI2 (WD repeat domain, phosphoinositide interacting 2)
- MORN2 (MORN repeat containing 2)
- LIMS1 (LIM zinc finger domain containing 1)
- ATP8A1 (ATPase phospholipid transporting 8A1)
- UNC5D (unc-5 netrin receptor D)
- PRTG (protogenin)
- DYRK2 (dual specificity tyrosine phosphorylation regulated kinase 2)
- PAN2 (poly(A) specific ribonuclease subunit PAN2)
- MACIR (macrophage immunometabolism regulator)
- PHF20L1 (PHD finger protein 20 like 1)
- HIF1AN (hypoxia inducible factor 1 subunit alpha inhibitor)
- BMPR1B (bone morphogenetic protein receptor type 1B)

Predicted targets, score 90 to 100 (87):
- ABHD18 (abhydrolase domain containing 18)
- ADD3 (adducin 3)
- ADGRL2 (adhesion G protein-coupled receptor L2)
- ARF4 (ADP ribosylation factor 4)
- ARL17A (ADP ribosylation factor like GTPase 17A)
- BNIP3 (BCL2 interacting protein 3)
- CADM2 (cell adhesion molecule 2)
- CCDC171 (coiled-coil domain containing 171)
- CD96 (CD96 molecule)
- CDO1 (cysteine dioxygenase type 1)
- CDSN (corneodesmosin)
- CDV3 (CDV3 homolog)
- CHIC1 (cysteine rich hydrophobic domain 1)
- CNTN1 (contactin 1)
- DAB2IP (DAB2 interacting protein)
- DAZAP2 (DAZ associated protein 2)
- DCUN1D1 (defective in cullin neddylation 1 domain containing 1)
- DGKH (diacylglycerol kinase eta)
- DUOXA1 (dual oxidase maturation factor 1)
- ELL (elongation factor for RNA polymerase II)
- ELMO1 (engulfment and cell motility 1)
- EVI5 (ecotropic viral integration site 5)
- FBXO27 (F-box protein 27)
- FOXF2 (forkhead box F2)
- FOXN3 (forkhead box N3)
- FOXO3 (forkhead box O3)
- HBEGF (heparin binding EGF like growth factor)
- HOXA9 (homeobox A9)
- INO80D (INO80 complex subunit D)
- KDELR2 (KDEL endoplasmic reticulum protein retention receptor 2)
- KIAA1217 (KIAA1217)
- KTN1 (kinectin 1)
- LMTK2 (lemur tyrosine kinase 2)
- LOC100686047 (protein CD300H-like)
- LPP (LIM domain containing preferred translocation partner in lipoma)
- LRP1B (LDL receptor related protein 1B)
- MAK (male germ cell associated kinase)
- MBNL2 (muscleblind like splicing regulator 2)
- MFAP3 (microfibril associated protein 3)
- MTSS1 (MTSS I-BAR domain containing 1)
- NCALD (neurocalcin delta)
- NOD1 (nucleotide binding oligomerization domain containing 1)
- NPTX1 (neuronal pentraxin 1)
- NRN1 (neuritin 1)
- NUAK1 (NUAK family kinase 1)
- NUFIP2 (nuclear FMR1 interacting protein 2)
- OSBPL10 (oxysterol binding protein like 10)
- PAFAH1B1 (platelet activating factor acetylhydrolase 1b regulatory subunit 1)
- PEX7 (peroxisomal biogenesis factor 7)
- PGAP2 (post-GPI attachment to proteins 2)
- PIK3AP1 (phosphoinositide-3-kinase adaptor protein 1)
- PIK3CA (phosphatidylinositol-4,5-bisphosphate 3-kinase catalytic subunit alpha)
- PLEKHA7 (pleckstrin homology domain containing A7)
- PPIL1 (peptidylprolyl isomerase like 1)
- PRELID3B (PRELI domain containing 3B)
- PRKCE (protein kinase C epsilon)
- PRRG3 (proline rich and Gla domain 3)
- PRUNE2 (prune homolog 2 with BCH domain)
- PTPRG (protein tyrosine phosphatase receptor type G)
- PYGO2 (pygopus family PHD finger 2)
- RAPGEF5 (Rap guanine nucleotide exchange factor 5)
- RARG (retinoic acid receptor gamma)
- RBM46 (RNA binding motif protein 46)
- RCAN3 (RCAN family member 3)
- RDH11 (retinol dehydrogenase 11)
- RNF208 (ring finger protein 208)
- SAMTOR (S-adenosylmethionine sensor upstream of mTORC1)
- SERINC5 (serine incorporator 5)
- SH2D1A (SH2 domain containing 1A)
- SHC4 (SHC adaptor protein 4)
- SIRAL2 (SIR2 antiphage like 2)
- SLC39A1 (solute carrier family 39 member 1)
- SLC39A9 (solute carrier family 39 member 9)
- SLC4A5 (solute carrier family 4 member 5)
- SLCO3A1 (solute carrier organic anion transporter family member 3A1)
- SLITRK4 (SLIT and NTRK like family member 4)
- SRSF6 (serine and arginine rich splicing factor 6)
- TAPT1 (transmembrane anterior posterior transformation 1)
- TMTC2 (transmembrane O-mannosyltransferase targeting cadherins 2)
- UBASH3B (ubiquitin associated and SH3 domain containing B)
- VAMP3 (vesicle associated membrane protein 3)
- VAT1L (vesicle amine transport 1 like)
- XPR1 (xenotropic and polytropic retrovirus receptor 1)
- ZCCHC14 (zinc finger CCHC-type containing 14)
- ZFC3H1 (zinc finger C3H1-type containing)
- ZFP36L1 (ZFP36 ring finger protein like 1)
- ZNF662 (zinc finger protein 662)

Transcript models since retired from RefSeq, score 80 or more (349):
XM_537811, XM_014106321, XM_014118897, XM_014118640, XM_005636713, XM_014119879, XM_862253, XM_014108288, XM_014113895, XM_014117495, XM_014122253, XM_014122718, XM_005623027, XM_005638522, XM_532288, XM_005623429, XM_014121861, XM_014108758, XM_005627035, XM_014109818, XM_014120821, XM_005639890, XM_014121728, XM_014113948, XM_005637931,
XM_005626928, XM_005633572, XM_005642093, XM_014106312, XM_014107946, XM_005631372, XM_005621925, XM_014114393, XM_014111792, XM_014117633, XM_005623427, XM_005640105, XM_014117782, XM_014114416, XM_014106307, XM_014107945, XM_005633933, XM_005627681, XM_014119113, XM_014115618, XM_005615452, XM_014110429, XM_014118786, XM_005631371, XM_848855,
XM_014107948, XM_014106315, XM_005642379, XM_534109, XM_014114402, XM_014115626, XM_014121757, XM_014114395, XM_014115624, XM_014114394, XM_014117778, XM_843128, XM_536302, XM_005629339, XM_014118639, XM_005628960, XM_014114690, XM_003435551, XM_014122719, XM_005635626, XM_014117283, XM_014113012, XM_014122720, XM_005622809, XM_005633575,
XM_844167, XM_014115009, XM_014110309, XM_005626020, XM_014106303, XM_005628594, XM_014119115, XM_005617565, XM_014119613, XM_014114406, XM_545293, XM_014113949, XM_014106319, XM_014117776, XM_005634318, XM_539072, XM_005640572, XM_005615963, XM_014110660, XM_014113891, XM_014108062, XM_014115633, XM_003432618, XM_005642378, XM_014106817,
XM_014109539, XM_005628957, XM_014108309, XM_005638736, XM_014110572, XM_014108759, XM_014106757, XM_005622620, XM_014121516, XM_005623431, XM_014119614, XM_005620586, XM_014106308, XM_014111020, XM_014120496, XM_014114397, XM_005628956, XM_014121740, XM_005622444, XM_005636316, XM_005632037, XM_014121733, XM_014107517, XM_005623428, XM_014115642,
XM_005628873, XM_547396, XM_844793, XM_005627034, XM_014113893, XM_005634319, XM_014106310, XM_014114403, XM_014114400, XM_005627037, XM_014106311, XM_014119694, XM_014119051, XM_005625598, XM_014117781, XM_014115955, XM_005623737, XM_003434948, XM_005632038, XM_014116020, XM_014122747, XM_014110867, XM_005632039, XM_014114398, XM_014116603,
XM_014111775, XM_014108600, XM_014119108, XM_014117783, XM_005636318, XM_005618124, XM_014113676, XM_005632019, XM_005627680, XM_014117997, XM_005632018, XM_014113011, XM_003433722, XM_005626927, XM_544246, XM_005633380, XM_545094, XM_537455, XM_005634104, XM_014115715, XM_005618554, XM_005627039, XM_014110369, XM_014112248, XM_014106306,
XM_005627837, XM_014110631, XM_014107944, XM_014110038, XM_014114131, XM_014107184, XM_005636781, XM_005640195, XM_005626080, XM_014109700, XM_014113760, XM_005642000, XM_014106318, XM_014114415, XM_014107182, XM_005634102, XM_544260, XM_014121535, XM_003435552, XM_005617148, XM_005626654, XM_005623733, XM_014118788, XM_005636337, XM_014106301,
XM_014109670, XM_014120928, XM_005631305, XM_005616859, XM_014116119, XM_014113761, XM_014109580, XM_005639820, XM_014107947, XM_005621919, XM_014111856, XM_846737, XM_014114610, XM_014122714, XM_014106305, XM_014114399, XM_014117511, XM_014116169, XM_014116170, XM_014114611, XM_005625422, XM_014111812, XM_005623430, XM_014115620, XM_005641892,
XM_005616833, XM_014122721, XM_014122707, XM_846224, XM_005634327, XM_014115641, XM_005625421, XM_005625597, XM_014121410, XM_014119876, XM_014119255, XM_005622625, XM_014121069, XM_857314, XM_014121409, XM_005633574, XM_545359, XM_005628591, XM_005615833, XM_003435000, XM_014109167, XM_005639913, XM_531828, XM_014120399, XM_005625415,
XM_005639818, XM_014109166, XM_014110777, XM_014117784, XM_014118184, XM_014117775, XM_014121072, XM_005625412, XM_014115142, XM_014111813, XM_014115639, XM_014106703, XM_005617274, XM_005628593, XM_005636319, XM_014114405, XM_014110677, XM_014116765, XM_014119114, XM_005634320, XM_014106317, XM_014119693, XM_005636714, XM_014107413, XM_005641507,
XM_014106309, XM_014106304, XM_014121754, XM_014122715, XM_014114609, XM_014117779, XM_014117565, XM_014118028, XM_014111857, XM_014118183, XM_535990, XM_014117154, XM_014118253, XM_014108961, XM_014116627, XM_538883, XM_861842, XM_014114396, XM_538505, XM_844786, XM_005633820, XM_005615907, XM_014106735, XM_014114401, XM_005628959,
XM_014117218, XM_014115714, XM_014106314, XM_005618628, XM_858808, XM_014117153, XM_014121742, XM_014117219, XM_005632017, XM_005640271, XM_014106302, XM_014106525, XM_014121070, XM_014117780, XM_014117552, XM_005626651, XM_005633934, XM_014114407, XM_005626808, XM_536401, XM_549615, XM_005617273, XM_014122746, XM_014110679, XM_533554,
XM_014122717, XM_014118177, XM_014115724, XM_005623432, XM_014107183, XM_014118552, XM_014120395, XM_005621922, XM_549364, XM_005639821, XM_005637629, XM_014110050, XM_005632016, XM_014118027, XM_014117287, XM_005639819, XM_014121726, XM_014122722, XM_014108021, XM_005620568, XM_014108422, XM_014117777, XM_014109819, XM_014109820
